# synaptonemal complex assembly

Organism: Xenopus laevis
Source: Gene Ontology annotations
Aspect: biological process
Evidence codes: IEA electronic annotation; ISS sequence or structural similarity

The cell cycle process in which the synaptonemal complex is formed. This is a structure that holds paired chromosomes together during prophase I of meiosis and that promotes genetic recombination.

Genes annotated directly (5):
- bag6.S (BAG cochaperone 6 S homeolog): acts upstream of or within, ISS
- bag6.L (BAG cochaperone 6 L homeolog): acts upstream of or within, ISS
- c4h1orf146.L (chromosome 4 C1orf146 homolog L homeolog): acts upstream of or within, IEA
- hormad1.S (HORMA domain containing 1 S homeolog): acts upstream of or within, ISS
- syce2.L (synaptonemal complex central element protein 2 L homeolog): acts upstream of or within, IEA

Identifier: GO:0007130
Synonyms: synaptonemal complex formation
Parent terms: is a cellular component assembly; is a chromosome organization involved in meiotic cell cycle; is a synaptonemal complex organization; part of homologous chromosome pairing at meiosis
